Set: TG(18:3(6Z,9Z,12Z)/22:6(4Z,7Z,10Z,13Z,16Z,19Z)/18:3(6Z,9Z,12Z))
Species: Homo sapiens
Database: Harmonizome dataset HMDB Metabolites of Enzymes
Link: http://www.hmdb.ca/metabolites/HMDB53237
Set type: metabolite
Association: protein-metabolite associations by manual literature curation
Measurement: association by literature curation

Genes (34):
- LPL (lipoprotein lipase)
- LIPA (lipase A, lysosomal acid type)
- CES1 (carboxylesterase 1)
- DGAT1 (diacylglycerol O-acyltransferase 1)
- PNLIPRP1 (pancreatic lipase related protein 1)
- PNLIPRP2 (pancreatic lipase related protein 2 (gene/pseudogene))
- CPT2 (carnitine palmitoyltransferase 2)
- PNLIP (pancreatic lipase)
- CETP (cholesteryl ester transfer protein)
- PLB1 (phospholipase B1)
- LIPE (lipase E, hormone sensitive type)
- PNPLA3 (patatin like domain 3, 1-acylglycerol-3-phosphate O-acyltransferase)
- APOA4 (apolipoprotein A4)
- APOE (apolipoprotein E)
- APOC3 (apolipoprotein C3)
- CEL (carboxyl ester lipase)
- APOA5 (apolipoprotein A5)
- SLC27A1 (solute carrier family 27 member 1)
- P4HB (prolyl 4-hydroxylase subunit beta)
- APOA1 (apolipoprotein A1)
- MGLL (monoglyceride lipase)
- PNPLA4 (patatin like domain 4, phospholipase and triacylglycerol lipase)
- DGAT2 (diacylglycerol O-acyltransferase 2)
- MOGAT1 (monoacylglycerol O-acyltransferase 1)
- MOGAT2 (monoacylglycerol O-acyltransferase 2)
- LIPG (lipase G, endothelial type)
- CD36 (CD36 molecule (CD36 blood group))
- MOGAT3 (monoacylglycerol O-acyltransferase 3)
- APOB (apolipoprotein B)
- CPT1B (carnitine palmitoyltransferase 1B)
- LIPC (lipase C, hepatic type)
- CPT1A (carnitine palmitoyltransferase 1A)
- MTTP (microsomal triglyceride transfer protein)
- LIPF (lipase F, gastric type)
